Organism: Homo sapiens
Source: DIANA-TarBase v9

Targets supported by HITS-CLIP (247):
ABCC8, ABRACL, ACIN1, ACO2, ADGRB2, ADNP, AFF4, AHCTF1, AKAP6, AKIRIN1, AKR7A2, ALKBH5, ANK2, ANKRD50, ANKZF1, AP2A1, AP3M1, ARFGEF3, ARHGEF40, ARID4B, ASH2L, ATP1A2, ATP2B4, ATP5F1B, ATP6V1G1,
ATRX, BACH2, BCR, BLTP3B, BRD1, BTF3L4, CCDC88A, CCNT1, CCT5, CD276, CDK7, CELA3B, CELSR3, CHD3, CHD9, CKAP5, CLIP1, CLSTN3, CORO2B, CPD, CTIF, CTR9, CTSB, DBT, DCAF7,
DCP2, DDX6, DHX36, DLG2, DNAJB5, DOCK7, DSCAM, DST, EDEM3, EFNB3, EHBP1L1, ELP3, ENPP2, ENSG00000285953, ENSG00000288640, ENSG00000288894, ENSG00000289027, ENSG00000289758, ENSG00000290230, ENSG00000291239, EPHA5, EPHA6, EPHA7, EPN2, ERC1,
FAF2, FAM199X, FARP1, FAT3, FEM1C, GIGYF2, GNL2, GOPC, GPAA1, GSK3B, GYG1, H1-0, H1-4, HECW1, HIF3A, HMGB3, HNRNPA1L3, HSPA1B, HYCC2, IFI6, IFNAR2-IL10RB, IFRD1, INPP4A, ITPRIPL2, JKAMP,
JPH4, KBTBD2, KCNG3, KDM1A, KDM3B, KIF2A, KMT5B, KPNB1, KRIT1, KRR1, LARP1, LCOR, LHX2, LIN7C, LTAP1, LUC7L3, MACF1, MAP1B, MAPK1IP1L, MAPK4, MAPT, MFF, MKRN2, MRFAP1, MT-ND5,
NARF, NBEAL1, NBPF1, NCDN, NCOA2, NFIX, NKTR, NME5, NOTCH3, NPLOC4, NPTX2, NR3C1, NUDC, NUP107, NUP88, OCRL, PAK2, PALM2AKAP2, PALS2, PARK7, PARP14, PCDH1, PDCD4, PDE5A, PGD,
PHC3, PLCG2, PLIN2, PLK2, PLRG1, PNMA1, POLR2B, PPP1R12A, PRDX1, PRKAR2B, PSMD2, PTBP1, PTDSS1, RAB2A, RAB2B, RAB5A, RAD23B, RAP2A, RAPGEF6, RBBP4, RBKS, RBM15B, RBM33, RERE, RETREG2,
RGL1, RNF144A, RNF145, RNF146, RPL19, RPL27, RPS3, RPS8, RRAGC, RUSC2, RYR3, SCD5, SCFD1, SCN3A, SCN4B, SEC24B, SEC24C, SECISBP2, SEPTIN3, SF3B3, SIK2, SLC1A3, SLC29A1, SMAP1, SMC1A,
SMG1, SNAP91, SNX14, SOBP, SOX11, SOX4, SPTBN2, SRRM2, ST6GAL2, STAU1, STRBP, STRIP2, SUN1, TBC1D9B, TLE5, TLK2, TRIB1, TSC1, TUT4, TXNL4B, UBE3A, UBQLN2, UBR3, UBR5, UQCRH,
USP25, USP9X, VASH2, VIM, VPS41, WAC, WDR48, WDR5, YEATS2, YKT6, YME1L1, YPEL5, YWHAG, ZBTB4, ZBTB41, ZMIZ1, ZNF451, ZNF555, ZNF568, ZNF623, ZNF776, ZSCAN29

Targets supported by HITS-CLIP, PAR-CLIP (1):
LONP2

Targets supported by PAR-CLIP (14):
CAAP1, HGS, HMGCS1, HOOK3, HP1BP3, KLHL15, NDUFC1, RLF, STYX, TCF3, TMEM268, TRAM2, ZMPSTE24, ZNF281

microRNA: hsa-miR-1287-3p
